SLC25A16 (Homo sapiens): relations recorded in curated interaction databases

SLC25A16 interacts with C4BPB (BioGRID) [PMID 26186194]; CD79B (IntAct/BioGRID) [PMID 28514442, 33961781]; CNDP1 (IntAct/BioGRID) [PMID 26186194, 28514442]; CPQ (BioGRID) [PMID 33961781]; DGCR2 (BioGRID) [PMID 33961781]; DKK3 (IntAct/BioGRID) [PMID 28514442, 33961781]; DNAJA2 (BioGRID) [PMID 33961781]; DTNBP1 (BioGRID) [PMID 26186194]; EDEM2 (IntAct/BioGRID) [PMID 28514442, 33961781]; FAF2 (BioGRID) [PMID 26186194]; FAM131B (IntAct/BioGRID) [PMID 28514442, 33961781]; GPR12 (BioGRID) [PMID 33961781]; GPR182 (BioGRID) [PMID 33961781]; HLA-DPA1 (IntAct/BioGRID) [PMID 26186194, 28514442, 33961781]; HLA-DRA (BioGRID) [PMID 26186194, 33961781]; ISLR (BioGRID) [PMID 33961781]; ITGB8 (BioGRID) [PMID 26186194]; LRRC55 (BioGRID) [PMID 33961781]; MGARP (BioGRID) [PMID 33961781]; NPHS1 (BioGRID) [PMID 33961781]; NRG1 (IntAct/BioGRID) [PMID 26186194, 28514442, 33961781]; PDCD1 (IntAct/BioGRID) [PMID 28514442, 33961781]; PPP6R2 (IntAct/BioGRID) [PMID 28514442, 33961781]; RAMP3 (BioGRID) [PMID 33961781]; RNF123 (BioGRID) [PMID 29676528].
SLC25A16 interacts with RNF126 (IntAct/BioGRID) [PMID 26186194, 28514442, 33961781]; SDF4 (BioGRID) [PMID 26186194]; SPOCK2 (BioGRID) [PMID 33961781]; SYP (IntAct/BioGRID) [PMID 28514442, 33961781]; TOR1AIP2 (IntAct/BioGRID) [PMID 28514442, 33961781]; TPP1 (IntAct/BioGRID) [PMID 28514442, 33961781]; TRNAU1AP (BioGRID) [PMID 33961781]; TXNDC15 (BioGRID) [PMID 26186194].